peroxisome biogenesis disorder 4A
Caenorhabditis elegans, Alliance of Genome Resources disease annotations

A Zellweger syndrome that has material basis in homozygous or compound heterozygous mutation in the PEX6 gene on chromosome 6p21.1.

Identifier: DOID:0080479
Synonyms: PBD4A; PEROXISOME BIOGENESIS DISORDER 4A (ZELLWEGER); peroxisome biogenesis disorder, complementation group 4
Parent terms: is a peroxisomal biogenesis disorder; is a Zellweger syndrome
Evidence codes: IEA electronic annotation

Associated genes (1):
- prx-6 (Peroxisomal ATPase PEX1): implicated via orthology, IEA based on PEX6 (Hsa)
